Gene list: PMC8298514-41467 2021 24813 MOESM22 ESM.xlsx-RXRA H3K27ac-SYMBOL RXRA
Species: Homo sapiens
Database: Enrichr library Rummagene transcription factors
Study: PMC8298514
Set type: gene sets mined from supplementary tables of open-access papers
Resource: https://rummagene.com/

Genes (156):
A4GALT ABT1 ABTB2 ACHE ADAP1 AGO2 AKAP13 ALDH5A1 ARHGAP18 ATF7IP2 ATP1B1 BAZ1A BCL11A BCL6 BCL7A BIRC7 BIRC8 C4BPA CARD9 CCR6 CEBPA CEP131 CHST15 COMMD7 COPS8
CRTC1 CTNNB1 CTSB CXCR5 DHRS3 DLD DNAH17 DOC2B DOCK4 EGR1 EIF5 EIPR1 ELL ELOA EPS8L3 ERRFI1 FAM107B FOXK1 FOXL1 FOXQ1 GAP43 GDF15 GFI1 GMDS GPR37L1
HOXC9 HOXD12 HPCAL1 HS6ST1 IGF2BP3 IKZF3 IL21R ITGAE KIAA1755 KRT80 LRRFIP1 LRRK1 LYST MAFK METTL27 MFHAS1 MFSD12 MGAT4A MGAT5B MMP17 MRPL33 MRPS18A MTG2 MYO1A N4BP3
NAB1 NOL4L NPTXR NSG1 NTRK1 PAQR8 PCK1 PDCD1 PDE4C PEBP1 PIK3AP1 PLD1 PLXDC1 PPCDC PRKAR1B PRKCH PTP4A3 PTPN1 PTPRM RAB17 RAI1 RALB REG3G RORA RPRD1B
RUNX3 S1PR2 SAMHD1 SARDH SATB2 SCARB1 SCD SEPTIN9 SH3BP4 SLA SLC12A7 SLC23A2 SLC25A19 SLC35D2 SLC35D4 SLC38A2 SLC43A2 SLC45A1 SMAD7 SMAP2 SMIM24 SMOX SNAI1 SRC STBD1
STON2 SUSD1 TAF4 TBC1D1 TBC1D16 TCFL5 TESC TEX19 TMC7 TNFSF8 TNS1 TNS3 TPD52 TPST1 TRIB1 UACA UCN3 USP3 USP7 VPS18 WDPCP WDR86 WNK2 WNT11 XCL1
XCL2 XIAP ZCCHC14 ZFHX3 ZFP36L2 ZNF608
